Organism: Homo sapiens
Source: Harmonizome dataset DISEASES Text-mining Gene-Disease Association Evidence Scores 2025
Set type: disease
Association: gene-disease associations from automated text-mining of biomedical literature
Measurement: association by text-mining

Genes (16):
- HHAT (hedgehog acyltransferase)
- H1-6 (H1.6 linker histone, cluster member)
- PRSS16 (serine protease 16)
- MRPL3 (mitochondrial ribosomal protein L3)
- DR1 (down-regulator of transcription 1)
- IL5 (interleukin 5)
- ASCL5 (achaete-scute family bHLH transcription factor 5)
- DDX50 (DExD-box helicase 50)
- FAAH (fatty acid amide hydrolase)
- TBC1D2 (TBC1 domain family member 2)
- FAR2 (fatty acyl-CoA reductase 2)
- PRSS56 (serine protease 56)
- DMXL2 (Dmx like 2)
- STK36 (serine/threonine kinase 36)
- ALB (albumin)
- LGALS12 (galectin 12)

Gene list: Ancylostomiasis
A parasitic helminthiasis infectious disease that involves infection of skin, eyes, and viscera in humans by the parasitic nematodes Ancylostoma braziliense, Ancylostoma ceylanicum, Ancylostoma duodenale or Ancylostoma caninum. The larvae cause lesions on the skin at the site of penetration. The infection has_symptom intestinal bleeding, has_symptom abdominal pain, has_symptom anemia, has_symptom severe diarrhea and has_symptom malnutrition. (Human Disease Ontology, DOID_12841)
